Organism: Drosophila melanogaster
Source: GTRD 18.06
Method: at least one ChIP-seq meta-cluster of the factor in the promoter, -1000 to +100 bp from the transcription start site

Bound genes (857):
140up, AANATL7, Ac13E, Ac78C, Acbp1, Acsf2, Act5C, Adck1, Aef1, Afg3l2, alc, Alg3, Alh, alien, amon, Ank2, anox, AP-1sigma, aph-1, Apoltp, app, APP-BP1, Aptx, aralar1, Argk1,
Arl1, Arl5, Art3, aru, AsnS, ASPP, asRNA:CR43257, asRNA:CR44031, asRNA:CR44429, asRNA:CR44512, asRNA:CR44892, asRNA:CR44996, asRNA:CR45281, asRNA:CR45804, asRNA:CR45908, asRNA:CR45928, asRNA:CR45999, asRNA:CR46005, Atf3, Atg17, Atg2, barc, bbg, BBIP1, bbx,
BCAS2, Bdp1, Bem46, betaggt-I, bgcn, bigmax, bin3, blw, Boot, Brf, brm, brwl, Btk, Bulli, bves, bys, C1GalTA, cact, CAH3, caly, CAP, CBP, CCHa1-R, Cdc16, Cds,
CenG1A, CG10068, CG10147, CG10165, CG10338, CG10383, CG10413, CG10467, CG10479, CG10602, CG10628, CG10694, CG10747, CG10802, CG10804, CG10898, CG11089, CG11151, CG11267, CG11309, CG11357, CG1142, CG11857, CG12093, CG12118,
CG12194, CG12299, CG12316, CG12321, CG12402, CG12643, CG1275, CG12929, CG12935, CG13016, CG13018, CG13097, CG13101, CG13185, CG13339, CG13390, CG13501, CG1354, CG13631, CG13671, CG13876, CG13887, CG13901, CG13921, CG13933,
CG14100, CG14352, CG14434, CG14711, CG14762, CG14882, CG14965, CG14968, CG15111, CG15118, CG15141, CG15387, CG15747, CG15771, CG1602, CG1607, CG1635, CG1640, CG17075, CG17129, CG17260, CG17271, CG17294, CG17726, CG17778,
CG17834, CG1785, CG17896, CG1792, CG17982, CG1812, CG18128, CG18428, CG18476, CG18549, CG18622, CG18661, CG1888, CG1907, CG1943, CG2004, CG2258, CG2608, CG2698, CG2811, CG2930, CG2993, CG3009, CG30411, CG3104,
CG31145, CG31174, CG31224, CG31368, CG31381, CG31431, CG31638, CG31789, CG31808, CG31855, CG32100, CG32115, CG32176, CG32196, CG32243, CG32767, CG32982, CG33116, CG33169, CG33170, CG33792, CG34056, CG34126, CG34140, CG34195,
CG34213, CG34231, CG34242, CG3437, CG34417, CG3552, CG3651, CG3744, CG3776, CG3792, CG3961, CG4101, CG42240, CG42260, CG42268, CG42307, CG42327, CG42353, CG42360, CG42361, CG42394, CG42671, CG42837, CG4297, CG43293,
CG43295, CG43658, CG43736, CG44286, CG44569, CG4496, CG4497, CG45064, CG45065, CG4586, CG4596, CG4658, CG4707, CG4743, CG4820, CG4829, CG4860, CG4887, CG5098, CG5131, CG5254, CG5541, CG5611, CG5757, CG5805,
CG5815, CG5846, CG5910, CG5953, CG6178, CG6204, CG6345, CG6565, CG6602, CG6928, CG6962, CG6966, CG7029, CG7071, CG7099, CG7130, CG7183, CG7379, CG7394, CG7601, CG7632, CG7639, CG7668, CG7694, CG7737,
CG7806, CG7810, CG7841, CG7849, CG7943, CG7988, CG8034, CG8036, CG8067, CG8079, CG8132, CG8135, CG8142, CG8188, CG8202, CG8306, CG8320, CG8353, CG8360, CG8372, CG8389, CG8419, CG8490, CG8531, CG8788,
CG8892, CG9004, CG9147, CG9338, CG9356, CG9399, CG9498, CG9662, CG9743, CG9849, CG9921, CG9992, Charon, chb, Chchd2, Chd1, CHES-1-like, chif, CHMP2B, chn, Chro, CIA30, Ciao1, CkIalpha, cm,
CNBP, Cnep1r2, CngA, cnn, conv, Coq3, Coq4, Coq7, cpo, CR33222, CR42875, CstF64, Ctf4, cu, cuff, Cyp6u1, Cyt-b5, Cyt-c1L, D19B, Dci, deltaCOP, Dh31-R, Dic1, dnc, Doa,
Dp, Dph4, Dpit47, Dpp10, dpr14, Drat, drn, ds, Dsp1, DUBAI, Dus2, Dus3, Dys, E(z), E23, eEF1alpha1, eEF1gamma, eIF1, eIF2Bbeta, eIF3c, eIF4EHP, eIF6, Eip75B, elav, elm,
Elp5, Elp6, EMC6, Eno, Ent2, Eogt, Ercc1, Ets96B, Faf2, FBgn0028336, FBgn0036999, FBgn0037010, FBgn0052226, FBgn0086031, FBgn0259700, FBgn0259704, FBgn0259705, FBgn0265180, FBgn0265191, Fbw5, Fbxl4, Fdh, Fem-1, Fer1HCH, Fer2LCH,
Fkbp14, fkh, fl(2)d, fliI, fok, for, fray, frc, Fsn, FucTB, fws, gammaSnap1, gammaTub23C, Gapdh2, gb, Gbs-70E, gce, Gcn5, GCS2beta, Gdap2, GILT2, gish, Gk1, GluProRS, Glyp,
Gmd, Gmppa, Golgin97, Gorab, Gprk2, Grip71, gro, Gs2, GstE13, gukh, gw, Helz, Hem, HemK2, Hex-A, Hexo2, hid, HmgZ, Hmt4-20, Hmu, Hpf1, HPS1, Hr96, Hrd3, Hs2st,
Hsc70-5, Hsp27, Hsp83, htk, Icmt, Ide, Idh3g, IleRS, Ing5, Ino80, InR, IntS6, IntS9, Ip259, Ip6k, Irbp, Irbp18, Ire1, ITP, jar, jigr1, JMJD6, Jwa, Kah, Kank,
Kap-alpha3, Karl, Karybeta3, Keap1, Kmn2, l(2)gd1, l(2)k09848, l(3)72Dn, l(3)L1231, l(3)psg2, lace, lama, Lamtor3, LanB2, larp, Ldh, Lectin-galC1, lin-52, Liprin-beta, Lipt1, Lk6, lncRNA:CR31044, lncRNA:CR31840, lncRNA:CR32660, lncRNA:CR34335,
lncRNA:CR42657, lncRNA:CR42794, lncRNA:CR43126, lncRNA:CR43287, lncRNA:CR43301, lncRNA:CR43626, lncRNA:CR43963, lncRNA:CR44149, lncRNA:CR44209, lncRNA:CR44222, lncRNA:CR44331, lncRNA:CR44339, lncRNA:CR44366, lncRNA:CR44619, lncRNA:CR44651, lncRNA:CR44723, lncRNA:CR44810, lncRNA:CR44895, lncRNA:CR44966, lncRNA:CR45168, lncRNA:CR45595, lncRNA:CR45643, lncRNA:CR45650, lncRNA:CR45668, lncRNA:CR45906,
lncRNA:CR46036, loj, Lon, Lpin, M1BP, Mad, magu, Mal-A5, mbc, mbl, Mcad, MED15, MED17, MED27, MED30, mei-41, melt, Mer, MFS10, MFS18, mgr, Mgstl, MICAL-like, mir-282, mir-4981,
mir-9378, Mkk4, Mkp, mlt, Mnat9, Mob2, moody, Mppe, mrj, Mrm2, mRpL20, mRpL23, mRpL24, mRpL41, mRpS10, mRpS23, mrt, mrva, msi, msn, Msp300, Mtch, Mtl, mtSSB, mus312,
muskelin, Muted, Myo95E, Nacalpha, NaCP60E, ND-ASHI, ND-MWFE, Neb-cGP, nebu, nej, Nelf-E, Nepl19, Nepl20, Nhe3, NimC4, ninaG, NK7.1, Ns2, Nuak, Nubp2, Nup37, Nup98-96, nxf4, Oatp30B, or,
Or88a, Or9a, orb, org-1, osp, OtopLa, p38a, Pal1, PAN3, papi, PAPLA1, par-6, Pax, pbl, Pde6, pdgy, Pdrg1, pds5, pes, Pex11ab, Pex6, Pgk, Pgm1, ph-d, ph-p,
Phf5a, phr6-4, Phyhd1, Pi3K21B, pico, Piezo, PIG-A, PIG-F, PIG-G, PIG-Q, PIG-U, pigs, Pld3, PlexA, pll, Pmm2, PNPase, PolD2, Polr2B, Polr2F, Polr2J, Pomp, Pop2, POSH, prage,
pre-mod(mdg4)-AB, pre-mod(mdg4)-AD, pre-mod(mdg4)-AE, pre-mod(mdg4)-C, pre-mod(mdg4)-E, pre-mod(mdg4)-U, pre-mod(mdg4)-V, pre-mod(mdg4)-W, pre-mod(mdg4)-X, pre-mod(mdg4)-Y, Prps, Ptpa, Ptpmeg2, PTPMT1, puml, px, Pyroxd1, Rab3GAP1, RabGGTa, RanGAP, RapGAP1, RasGAP1, Rbsn-5, rdgC, Rdh1,
rdx, Reck, Reg-5, Regnase-1, Reph, Reps, REPTOR, Rev1, Rgl, RhoBTB, RhoGAP16F, RhoGAP19D, RhoGAP93B, Ripalpha, RluA-1, RnrS, RpL11, RpL13A, RpL14, RpL17, RpL19, RpL22, RpL23A, RpL24, RpL28,
RpL30, RpL31, RpL32, RpL34b, RpL37A, RpL4, RpL41, RpL7, RpL8, RpLP0, RpS10b, RpS15Aa, RpS20, RpS21, RpS25, RpS27, RpS27A, RpS3A, RpS4, RpS5a, RpS6, Rrp1, Rrp40, Rsbp15, Rtel1,
Rtnl1, rumi, Sarm, sau, scaRNA:MeU5-C46, scat, SCCRO4, sds22, sei, Seipin, senju, SerRS, Sesn, Setd3, sgg, sgll, shep, sick, SkpA, SLC5A11, SLIRP1, SLIRP2, sloth1, sloth2, sls,
SMC2, SMC6, Smg5, Snapin, snoRNA:Irbp-a, snoRNA:Me28S-A2113, snoRNA:Me28S-A982a, snoRNA:Me28S-G3255a, snoRNA:Me28S-U2134a, snoRNA:Me28S-U2134b, snoRNA:Or-aca2, snoRNA:Or-aca5, snoRNA:Or-CD11a, snoRNA:Or-CD11b, snoRNA:Or-CD11c, snoRNA:Psi18S-1295, snoRNA:Psi28S-1232, snoRNA:Psi28S-2444, snoRNA:Psi28S-2562, snoRNA:Psi28S-2949, snoRNA:Psi28S-3327a, snoRNA:U49:66Da, snoRNA:U49:66Db, snRNP-U1-C, Snx21,
Son, sp3, Spec2, spi, spidey, spri, Sptr, Sptz, Src64B, Sry-delta, Ssl1, SsRbeta, sti, stops, Stt3A, Su(P), Svil, svr, swa, Syx1A, Syx4, Taf5, tank, TBC1d7, Tcs5,
TfIIA-L, TH1, Timp, tin, Tina-1, Tmem18, Tmx3, Tnpo-SR, Tob, Toll-7, Top1, TppII, tral, TRAM, Trmt6, tRNA:His-GTG-1-2, tRNA:His-GTG-1-3, tRNA:Tyr-GTA-1-7, tRNA:Tyr-GTA-1-8, tRNA:Val-TAC-1-1, Trp1, Trpm, Try29F, Tsf2, Tsp3A,
Tsp42Eg, Tsp42El, Tsp5D, tst, Ttc1, TTLL12, tty, twz, U2af50, Uba2, Ubc6, Ucp4A, Ufc1, Ufsp1, Ugalt, Uhg4, unc-5, Usp12-46, ver, Vha100-2, Vha16-5, Vinc, Vps36, Vps50, Xbp1,
Xe7, yin, yps, Z600, Zaf1, zf30C, ZnT63C

Factor: CG10654 (uncharacterized protein)
